Organism: Homo sapiens
Source: Harmonizome dataset DisGeNET Gene-Disease Associations
Set type: disease
Association: gene-disease associations curated from genetic association studies
Measurement: genetic association by data aggregation from genome-wide association and other genetic association studies

Genes (16):
- TPP1 (tripeptidyl peptidase 1)
- CLN6 (CLN6 transmembrane ER protein)
- CLN3 (CLN3 lysosomal/endosomal transmembrane protein, battenin)
- CLN8 (CLN8 transmembrane ER and ERGIC protein)
- CTSF (cathepsin F)
- CLCN6 (Cl-/H+ antiporter 6)
- PPT1 (palmitoyl-protein thioesterase 1)
- DNAJC5 (DnaJ heat shock protein family (Hsp40) member C5)
- CLCN3 (Cl-/H+ antiporter 3)
- MFSD8 (major facilitator superfamily domain containing 8)
- CTSD (cathepsin D)
- ATP13A2 (ATPase cation transporting 13A2)
- SCARB2 (scavenger receptor class B member 2)
- PSEN1 (presenilin 1)
- CLN5 (CLN5 lysosomal BMP synthase)
- NUCLEOLIN (nucleolin multifunctional protein)

Gene set: Adult Neuronal Ceroid Lipofuscinosis
Link: https://www.disgenet.org/browser/0/1/0/C0022797
